# regulation of apoptotic DNA fragmentation

Organism: Gallus gallus
Source: Gene Ontology annotations
Aspect: biological process
Evidence codes: IEA electronic annotation

Any process that modulates the frequency, rate or extent of apoptotic DNA fragmentation.

Genes annotated directly (1):
- CIDEA (cell death-inducing DFFA-like effector a): involved in, IEA

Further genes annotated to more specific terms (2):
- DFFA (DNA fragmentation factor subunit alpha)
- DFFB (DNA fragmentation factor subunit beta)

Identifier: GO:1902510
Synonyms: regulation of DNA catabolic process during apoptosis; regulation of DNA catabolism during apoptosis; regulation of DNA fragmentation involved in apoptotic nuclear change; regulation of endonucleolytic DNA catabolic process involved in apoptosis
Parent terms: is a regulation of DNA catabolic process
Regulates: regulates apoptotic DNA fragmentation
Child terms with annotated genes: negative regulation of apoptotic DNA fragmentation (2)
